GO term: negative regulation of mRNA splicing, via spliceosome
Species: Mus musculus
Database: Gene Ontology annotations
Description: Any process that stops, prevents or reduces the rate or extent of mRNA splicing via a spliceosomal mechanism.
Identifier: GO:0048025
Synonyms: down regulation of nuclear mRNA splicing, via spliceosome; down-regulation of nuclear mRNA splicing, via spliceosome; downregulation of nuclear mRNA splicing, via spliceosome; negative regulation of nuclear mRNA splicing, via spliceosome
Parent terms: is a negative regulation of RNA splicing; is a regulation of mRNA splicing, via spliceosome; is a negative regulation of mRNA processing
Regulates: negatively regulates mRNA splicing, via spliceosome
Aspect: biological process
Evidence codes: IBA biological aspect of ancestor; IDA direct assay; IEA electronic annotation; IMP mutant phenotype; ISO sequence orthology; ISS sequence or structural similarity

Genes annotated directly (19):
- Srsf10 (serine and arginine-rich splicing factor 10): involved in, IDA PMID:11684676; IEA; ISO
- Rbm20 (RNA binding motif protein 20): involved in, IMP PMID:27630136; IMP PMID:29895960; IMP PMID:33110103; ISO; 1 more
- Tra2b (transformer 2 beta): acts upstream of or within, IDA (negatively regulates mRNA splicing, via spliceosome) PMID:22194695
- Dyrk1a (dual-specificity tyrosine phosphorylation regulated kinase 1a): acts upstream of or within, IMP PMID:21470964
- Srsf7 (serine and arginine-rich splicing factor 7): involved in, ISS; IEA; ISO
- Rbm42 (RNA binding motif protein 42): acts upstream of or within, IMP PMID:23636947
- Rbmxl1 (RNA binding motif protein, X-linked like-1): involved in, ISS
- Ptbp3 (polypyrimidine tract binding protein 3): acts upstream of or within, IMP PMID:23636947
- Akr1c6 (aldo-keto reductase family 1, member C6): acts upstream of or within, IMP PMID:23636947
- Celf4 (CUGBP, Elav-like family member 4): acts upstream of or within, IMP PMID:23636947
- Hnrnpk (heterogeneous nuclear ribonucleoprotein K): acts upstream of or within, IMP PMID:23636947
- Ptbp1 (polypyrimidine tract binding protein 1): acts upstream of or within, IMP PMID:23636947 | involved in, IDA PMID:17679093; ISS; IEA; ISO
- Srsf6 (serine and arginine-rich splicing factor 6): involved in, IEA; ISO
- Hnrnpl (heterogeneous nuclear ribonucleoprotein L): involved in, ISO
- Hnrnpa2b1 (heterogeneous nuclear ribonucleoprotein A2/B1): acts upstream of or within, IDA PMID:18480465; IMP PMID:18480465
- Pcbp4 (poly(rC) binding protein 4): acts upstream of or within, IMP PMID:23636947 | involved in, IBA
- Rbm10 (RNA binding motif protein 10): acts upstream of or within, IMP PMID:23636947
- Npm1 (nucleophosmin 1): acts upstream of or within, IDA PMID:16376875
- Srsf9 (serine and arginine-rich splicing factor 9): involved in, ISS; IEA; ISO

Genes annotated directly: involved in, ISS; ISO (7):
- Acin1 (apoptotic chromatin condensation inducer 1)
- C1qbp (complement component 1, q subcomponent binding protein)
- Rnps1 (RNA binding protein with serine rich domain 1)
- Sap18 (Sin3A-associated polypeptide 18)
- Sfswap (splicing factor SWAP)
- Srsf4 (serine and arginine-rich splicing factor 4)
- U2af2 (U2 small nuclear ribonucleoprotein auxiliary factor (U2AF) 2)
